GO term: regulation of D-glucose import across plasma membrane
Species: Gallus gallus
Database: Gene Ontology annotations
Description: Any process that modulates the frequency, rate or extent of the import of the hexose monosaccharide glucose into a cell.
Identifier: GO:0046324
Synonyms: regulation of glucose import; regulation of glucose uptake
Parent terms: is a regulation of D-glucose transmembrane transport
Regulates: regulates D-glucose import across plasma membrane
Child terms with annotated genes: negative regulation of D-glucose import across plasma membrane (9); positive regulation of D-glucose import across plasma membrane (15)
Aspect: biological process
Evidence codes: IEA electronic annotation

Genes annotated directly (1):
- FAM132A (family with sequence similarity 132 member A): involved in, IEA

Further genes annotated to more specific terms (23):
A0A8V0YJ50, APPL2, CAPN10, CERS1, CLTCL1, ENPP1, FGF19, GPR50, GRB10, IGF1, INSR, LOC101750560, LOC107049501, LOC107051846, MTNR1A, MTNR1B, NFE2L2, OSBPL8, PID1, POU4F2, PRKCI, PTH, RHOQ
